PLK1 (Homo sapiens): relations recorded in curated interaction databases

PLK1 interacts with ACLY (IntAct/BioGRID) [PMID 32707033]; ACTL6B (IntAct/BioGRID) [PMID 21900206]; AFG2A (BioGRID) [PMID 25659891]; AFG2B (BioGRID) [PMID 25659891]; AGTPBP1 (BioGRID) [PMID 25659891]; AHCYL1 (BioGRID) [PMID 25659891]; AHSA1 (BioGRID) [PMID 26693507]; AKAP1 (BioGRID) [PMID 34079125]; AKAP12 (BioGRID) [PMID 23063527]; AKT1 (BioGRID) [PMID 34718347]; ANAPC1 (IntAct/BioGRID) [PMID 25659891, 32707033]; ANAPC2 (BioGRID) [PMID 25659891]; ANAPC7 (IntAct/BioGRID) [PMID 25659891, 32707033]; ANGPT1 (BioGRID) [PMID 35271311]; ANK3 (BioGRID) [PMID 25659891]; ANKRD28 (IntAct/BioGRID) [PMID 19596235, 25659891, 26291670, 32707033, 33961781]; ANKRD44 (IntAct/BioGRID) [PMID 19596235]; ANKRD52 (IntAct/BioGRID) [PMID 19596235, 32707033]; AP4M1 (BioGRID) [PMID 25659891]; APC (IntAct/BioGRID) [PMID 32707033]; APEX1 (BioGRID) [PMID 28986522]; APP (IntAct/BioGRID) [PMID 21244100, 21832049, 32814053]; ARF6 (BioGRID) [PMID 34079125]; ARHGAP5 (IntAct/BioGRID) [PMID 25659891, 28514442, 33961781]; ARHGEF2 (BioGRID) [PMID 25659891].
PLK1 interacts with ASPM (HPRD) [PMID 11283617]; ATP5F1A (BioGRID) [PMID 26291670]; ATP7A (IntAct/BioGRID) [PMID 26496610]; AURKA (IntAct/DIP/BioGRID) [PMID 18615013, 18773538, 22939629, 32989298]; AXIN2 (IntAct/DIP) [PMID 16815967]; BABAM1 (IntAct/BioGRID) [PMID 19615732]; BAG6 (BioGRID) [PMID 21900206]; BCAR1 (BioGRID) [PMID 33001583]; BCL2L1 (BioGRID) [PMID 22617334]; BCR (BioGRID) [PMID 25659891]; BICD1 (IntAct/BioGRID) [PMID 19596235]; BICD2 (IntAct/BioGRID) [PMID 19596235, 25659891, 26186194, 26291670, 28514442, 28718761 and 2 more]; BIN1 (BioGRID) [PMID 31815296]; BIRC6 (IntAct/BioGRID/HPRD) [PMID 18329369, 26496610]; BLM (IntAct/DIP) [PMID 16864798]; BNIP2 (BioGRID) [PMID 25659891]; BORA (IntAct/DIP/BioGRID) [PMID 18378770, 18566290, 18615013, 19596235, 24067368, 25659891 and 7 more]; BRCA1 (IntAct/BioGRID) [PMID 24067368, 25483079, 29656893, 31730000]; BRCA2 (BioGRID/HPRD) [PMID 12815053, 14647413, 24448238, 24835992, 28985013, 32286328]; BSND (BioGRID) [PMID 33961781]; BTN1A1 (IntAct/BioGRID) [PMID 19596235]; BTN2A1 (HPRD) [PMID 12852856]; BTRC (IntAct/DIP) [PMID 25503564]; BUB1 (BioGRID/HPRD) [PMID 16760428]; BUB1B (BioGRID) [PMID 17376779, 19503101, 23455478, 24067371, 26323689, 28410192].
PLK1 interacts with C11orf52 (BioGRID) [PMID 34079125]; C1orf226 (IntAct/BioGRID) [PMID 25659891, 28514442, 32707033, 33961781]; C6orf136 (IntAct/BioGRID) [PMID 21900206]; C9orf78 (BioGRID) [PMID 35241646]; CACNG3 (IntAct/BioGRID) [PMID 26186194, 28514442, 33961781]; CALML5 (BioGRID) [PMID 16934469]; CAPN2 (BioGRID) [PMID 25659891]; CARD14 (BioGRID) [PMID 25659891]; CASP8 (IntAct) [PMID 32814053]; CCDC115 (IntAct/BioGRID) [PMID 21900206]; CCDC6 (IntAct/BioGRID) [PMID 25659891, 32707033]; CCNB1 (BIND/IntAct/BioGRID/HPRD) [PMID 11242082, 15735719, 23397142]; CCNF (BioGRID) [PMID 33729478, 36114006]; CDC14A (BioGRID) [PMID 19390576]; CDC16 (BioGRID) [PMID 25659891]; CDC20 (BioGRID) [PMID 23160376, 23643811, 25659891, 26912231]; CDC20B (IntAct/BioGRID) [PMID 26186194, 28514442, 33961781]; CDC25C (BIND/IntAct/DIP/BioGRID/HPRD) [PMID 11202906, 12595692, 14532005, 15766665, 17307877, 19503101 and 2 more]; CDC27 (IntAct/BioGRID) [PMID 25659891, 32076268, 32707033]; CDC5L (IntAct/BioGRID) [PMID 20467437]; CDC6 (IntAct/DIP/BioGRID) [PMID 21041660]; CDCA5 (BioGRID) [PMID 21987589]; CDK4 (BioGRID) [PMID 31730000]; CENPJ (IntAct/BioGRID) [PMID 24613305, 26638075]; CENPQ (BioGRID) [PMID 21454580].
PLK1 interacts with CENPU (IntAct/DIP/BioGRID) [PMID 19597481, 21454580, 21525413, 28514442, 32707033, 33961781]; CEP104 (IntAct/BioGRID) [PMID 26638075]; CEP128 (IntAct/BioGRID) [PMID 26638075]; CEP135 (IntAct/BioGRID) [PMID 26638075]; CEP162 (IntAct/BioGRID) [PMID 26638075]; CEP43 (IntAct/BioGRID) [PMID 26638075]; CEP55 (BioGRID/HPRD) [PMID 16198290]; CEP68 (IntAct/DIP) [PMID 25503564]; CEP97 (IntAct/BioGRID) [PMID 19596235, 25659891, 32707033]; CFAP20 (IntAct/BioGRID) [PMID 27173435]; CFTR (IntAct) [PMID 36012204]; CHD1L (IntAct/BioGRID) [PMID 26496610]; CHEK2 (IntAct/DIP/BioGRID/HPRD) [PMID 12493754, 18948271, 20126263]; CHFR (BioGRID) [PMID 11807090, 19182791, 34140642]; CIC (IntAct/BioGRID) [PMID 21900206, 29844126]; CIRBP (IntAct/BioGRID) [PMID 26496610]; CLIP1 (IntAct) [PMID 20664522]; CLSPN (BioGRID) [PMID 16885021, 16885022, 25659891]; CLU (BioGRID) [PMID 26186194]; CNTRL (IntAct/BioGRID) [PMID 26638075]; CNTROB (IntAct/BioGRID) [PMID 26638075]; COIL (BioGRID) [PMID 34079125]; COPS5 (IntAct/BioGRID) [PMID 21145461]; CRBN (BioGRID) [PMID 32728610]; CRELD2 (IntAct) [PMID 21900206].
PLK1 interacts with CSN1S1 (BioGRID) [PMID 7790358, 20530684]; CSN2 (BioGRID) [PMID 7790358, 18566290, 21454580]; CSNK1A1 (BioGRID) [PMID 25659891]; CSNK2B (BioGRID) [PMID 18469858]; CTBP1 (BioGRID) [PMID 16481748]; CTBP2 (BioGRID) [PMID 30585266]; CTNNB1 (BioGRID/HPRD) [PMID 19001871, 21610149]; CUL2 (BioGRID) [PMID 23455478]; CUL3 (BioGRID) [PMID 31815296]; CUL4A (BioGRID) [PMID 30945288]; CUL7 (BioGRID) [PMID 31343991]; CXADR (BioGRID) [PMID 34079125]; CYB5R3 (BIND) [PMID 15766665]; CYLD (BioGRID) [PMID 17495026]; DAB2IP (BioGRID) [PMID 34775484]; DBR1 (IntAct/BioGRID) [PMID 25659891, 32707033]; DCAF1 (IntAct/BioGRID) [PMID 25659891, 32707033]; DCAF11 (IntAct/BioGRID) [PMID 28514442, 33961781]; DCAF7 (IntAct/BioGRID) [PMID 27173435, 32707033]; DCTN1 (BioGRID) [PMID 12852857, 34079125]; DCTN6 (IntAct) [PMID 23455152]; DCTPP1 (IntAct/BioGRID) [PMID 19596235]; DDX17 (BioGRID) [PMID 26344197]; DICER1 (IntAct/BioGRID) [PMID 25659891, 32707033]; DIXDC1 (IntAct) [PMID 20823832].
PLK1 interacts with DNAAF5 (IntAct/BioGRID) [PMID 26496610]; DNAJB9 (IntAct/BioGRID/HPRD) [PMID 16169070]; DNHD1 (BioGRID) [PMID 21507953]; DNM2 (IntAct/BioGRID) [PMID 26496610]; DRICH1 (IntAct/BioGRID) [PMID 26186194, 28514442]; DSC1 (IntAct/BioGRID) [PMID 26496610]; DSG1 (IntAct/BioGRID) [PMID 26496610]; DVL1 (IntAct/BioGRID) [PMID 32707033]; DVL2 (IntAct/BioGRID) [PMID 22609948, 25659891, 31340145, 32707033, 36398662]; DVL3 (IntAct/BioGRID) [PMID 25659891, 32707033]; DYNC2I1 (BioGRID) [PMID 31730000]; DYRK1A (IntAct/BioGRID) [PMID 32707033]; DYRK1B (IntAct/BioGRID) [PMID 32707033]; ECT2 (DIP/BioGRID/HPRD) [PMID 16247472, 19468302]; EED (IntAct/BioGRID) [PMID 26496610]; EGFR (BioGRID) [PMID 24797263]; EGLN3 (IntAct/BioGRID) [PMID 26972000]; EIF4B (IntAct) [PMID 21887822]; EIF6 (IntAct/BioGRID) [PMID 21900206]; EMD (BioGRID) [PMID 34079125]; ENTR1 (BioGRID) [PMID 25659891]; EP300 (IntAct) [PMID 21988832]; EPB41L4A (BioGRID) [PMID 34079125]; EPS15 (IntAct/BioGRID) [PMID 25659891, 32707033]; EPS15L1 (IntAct/BioGRID) [PMID 26496610, 27173435].
PLK1 interacts with ERCC1 (IntAct/BioGRID) [PMID 32707033]; ERCC4 (IntAct/BioGRID) [PMID 19596235, 25659891, 28514442, 32707033, 33961781]; ERCC6L (IntAct/BioGRID) [PMID 17218258, 19596235, 20360068, 25659891, 26291670, 26496610 and 3 more]; EVI5 (IntAct/BioGRID) [PMID 16439210, 26496610]; FABP3 (IntAct/BioGRID) [PMID 19596235]; FADD (IntAct) [PMID 20890306]; FAM131B (IntAct/BioGRID) [PMID 28514442, 33961781]; FAM53C (IntAct/BioGRID) [PMID 26186194, 28514442, 32707033, 33961781, 35271311]; FARP1 (IntAct/BioGRID) [PMID 32707033]; FARP2 (IntAct/BioGRID) [PMID 25659891, 32707033]; FBF1 (IntAct/BioGRID) [PMID 26638075]; FBN2 (BioGRID) [PMID 25659891]; FBXL5 (IntAct/BioGRID) [PMID 21900206]; FBXO45 (IntAct/BioGRID) [PMID 32707033]; FBXO5 (IntAct/BioGRID) [PMID 15469984, 16439210]; FBXO6 (BioGRID) [PMID 22268729]; FBXW7 (BioGRID) [PMID 27773673]; FEZ1 (IntAct/BioGRID) [PMID 28514442, 33961781]; FLRT1 (BioGRID) [PMID 33961781]; FOXJ1 (IntAct/BioGRID) [PMID 27173435]; FOXM1 (BioGRID) [PMID 19160488, 19737929, 27542221]; FOXO3 (BioGRID) [PMID 25659891, 26280018]; FTL (BioGRID) [PMID 33961781]; FZR1 (BioGRID) [PMID 21700221, 23160376, 23972993, 26387737, 29166606, 33306668]; GAPVD1 (BioGRID) [PMID 25659891].
PLK1 interacts with GATA4 (BioGRID) [PMID 35182466]; GET4 (IntAct/BioGRID/HPRD) [PMID 16169070]; GFAP (BioGRID) [PMID 34079125]; GLB1 (IntAct/BioGRID) [PMID 21900206]; GLS (BioGRID) [PMID 25659891]; GOLGA2 (BioGRID) [PMID 15678101]; GORASP1 (BioGRID/HPRD) [PMID 11447294, 15678101, 20937827]; GPRASP2 (BioGRID) [PMID 25659891]; GRB7 (BioGRID) [PMID 34718347]; GTF3C1 (IntAct/BioGRID) [PMID 32707033]; GTF3C2 (IntAct/BioGRID) [PMID 32707033]; GTF3C3 (IntAct/BioGRID) [PMID 19596235, 32707033]; GTF3C4 (IntAct/BioGRID) [PMID 27173435, 32707033]; GTF3C5 (IntAct/BioGRID) [PMID 25659891, 27173435, 32707033]; GTSE1 (IntAct) [PMID 20577264]; HASPIN (BioGRID) [PMID 24413556]; HDAC2 (IntAct/BioGRID) [PMID 27173435]; HDAC6 (BioGRID) [PMID 23345402]; HMCES (IntAct/BioGRID) [PMID 26496610]; HNRNPF (BioGRID) [PMID 26291670]; HNRNPU (BioGRID) [PMID 25986610]; HRAS (IntAct) [PMID 30194290]; HSF1 (IntAct/BioGRID) [PMID 18794143, 27173435, 35906200]; HSPA1A (IntAct) [PMID 21887822]; HSPA1B (IntAct) [PMID 21887822].
PLK1 interacts with HSPA4 (BioGRID) [PMID 21887822]; HSPA9 (BioGRID) [PMID 26291670]; IDH1 (BioGRID) [PMID 35143931]; IDH2 (BioGRID) [PMID 35143931]; IFT43 (IntAct/BioGRID) [PMID 27173435]; IFTAP (IntAct/BioGRID) [PMID 26186194, 28514442, 33961781, 35016035]; IKBKB (BioGRID) [PMID 18957422]; IKBKG (BioGRID) [PMID 20484576]; INCENP (IntAct) [PMID 21051298]; INTS11 (IntAct/BioGRID) [PMID 21900206]; IRS2 (BioGRID) [PMID 25659891]; ITSN1 (IntAct/BioGRID) [PMID 21900206]; IVNS1ABP (IntAct/BioGRID) [PMID 27173435]; JADE1 (BioGRID) [PMID 26919559]; JPH1 (IntAct/BioGRID) [PMID 32707033]; JUN (IntAct) [PMID 25609649]; KAT7 (IntAct/DIP) [PMID 18250300]; KAT8 (BioGRID) [PMID 26186194]; KBTBD4 (BioGRID) [PMID 33417871]; KCNE3 (BioGRID) [PMID 33961781]; KDM2B (BioGRID) [PMID 31730000]; KIF1A (BioGRID) [PMID 25659891]; KIF23 (BioGRID/HPRD) [PMID 8524282, 31730000]; KIF24 (BioGRID) [PMID 33961781]; KIF2A (BioGRID) [PMID 25659891].
PLK1 interacts with KIF2C (BioGRID) [PMID 24931513]; KLF4 (BioGRID) [PMID 31281496]; KLHL21 (BioGRID) [PMID 23455478]; KLHL22 (BioGRID) [PMID 23455478, 24067371]; KLHL9 (BioGRID) [PMID 23455478]; KNSTRN (BioGRID) [PMID 25659891]; KRAS (IntAct/BioGRID) [PMID 30194290, 34079125]; KRBA1 (BioGRID) [PMID 21988832]; KRT8 (BioGRID) [PMID 34079125]; LAMTOR1 (BioGRID) [PMID 34079125]; LATS1 (BioGRID) [PMID 22641346]; LCA5 (IntAct/BioGRID) [PMID 26638075]; LMO4 (IntAct/BioGRID) [PMID 21900206]; LPL (IntAct/BioGRID) [PMID 19596235]; LRP5L (IntAct/BioGRID) [PMID 21900206]; LRRK1 (IntAct/DIP/BioGRID) [PMID 26192437, 29513927]; LRRK2 (IntAct/BioGRID) [PMID 24510904]; LTBR (IntAct/BioGRID) [PMID 26186194, 28514442]; MAD2L1BP (BioGRID) [PMID 31118282]; MAGED1 (IntAct/BioGRID/HPRD) [PMID 16169070]; MAJIN (IntAct/BioGRID) [PMID 28514442]; MAP1B (IntAct/BioGRID) [PMID 32707033]; MAP3K2 (IntAct/BioGRID) [PMID 32707033]; MAPK6 (IntAct/BioGRID) [PMID 21900206, 26972000, 29426014]; MAPKAP1 (IntAct/BioGRID) [PMID 32707033].
PLK1 interacts with MAPKAPK2 (BioGRID) [PMID 18695677]; MAPRE1 (BioGRID) [PMID 34079125]; MAPRE3 (BioGRID) [PMID 34079125]; MASTL (IntAct/BioGRID) [PMID 25659891, 32707033]; MAVS (IntAct/BioGRID) [PMID 28514442, 30267576, 32877691, 33961781, 35733260]; MCM2 (IntAct/BioGRID/HPRD) [PMID 15654075, 27173435]; MCM3 (IntAct/BioGRID/HPRD) [PMID 15654075]; MCM4 (IntAct/BioGRID) [PMID 15654075, 27173435, 31730000]; MCM5 (BioGRID) [PMID 15654075]; MCM6 (IntAct/BioGRID) [PMID 15654075, 27173435, 31730000]; MCM7 (IntAct/BioGRID/HPRD) [PMID 15654075]; MDM2 (IntAct/BioGRID) [PMID 19833129]; MECP2 (IntAct/BioGRID) [PMID 26496610]; MED1 (IntAct/BioGRID) [PMID 27173435]; MED4 (IntAct/BioGRID) [PMID 32707033]; MEIKIN (IntAct) [PMID 25533956]; MIB1 (BioGRID) [PMID 31462741]; MIER2 (BioGRID) [PMID 26186194, 33961781]; MIS18A (IntAct/BioGRID) [PMID 32707033]; MPLKIP (BioGRID) [PMID 33961781]; MPP2 (IntAct/BioGRID) [PMID 21900206]; MPRIP (IntAct/BioGRID) [PMID 28514442, 32707033, 33961781]; MRE11 (BioGRID) [PMID 20624918]; MRPL55 (IntAct/BioGRID) [PMID 26496610]; MST1R (IntAct/BioGRID) [PMID 26496610].
PLK1 interacts with MTMR14 (IntAct/BioGRID) [PMID 27432908, 27880917]; MTMR3 (IntAct/BioGRID) [PMID 25659891, 27432908, 27880917]; MTMR4 (BioGRID) [PMID 25659891, 28675297]; MTOR (BioGRID) [PMID 34718347]; MUS81 (BioGRID) [PMID 21962513]; MYC (IntAct/BioGRID) [PMID 17314511, 27773673, 29467282, 30415952, 33494392, 36424410]; MYCBP2 (IntAct/BioGRID) [PMID 32707033]; MYT1 (HPRD) [PMID 12738781]; NCAPD3 (BioGRID) [PMID 21498573]; NCAPG2 (BioGRID) [PMID 21498573]; NCAPH2 (BioGRID) [PMID 21498573]; NDC80 (BioGRID) [PMID 22939629]; NDUFA10 (IntAct/BioGRID) [PMID 26496610]; NEDD1 (BioGRID) [PMID 19509060, 21690413, 25659891, 26291670]; NEDD4 (BioGRID) [PMID 19953087, 25047839]; NEDD9 (IntAct) [PMID 20360068, 22609948]; NEFM (BioGRID) [PMID 34079125]; NEK7 (IntAct/BioGRID) [PMID 27173435]; NEK9 (IntAct) [PMID 21642957]; NFATC2 (BioGRID) [PMID 27637333]; NHSL2 (IntAct/BioGRID) [PMID 32296183]; NIN (IntAct/BioGRID) [PMID 26638075]; NINL (IntAct/BioGRID) [PMID 12852856, 26638075, 28718761]; NOS1AP (IntAct/BioGRID) [PMID 25659891, 28514442, 32707033, 33961781]; NPM1 (HPRD) [PMID 15190079].
PLK1 interacts with NR2C2 (BioGRID) [PMID 30463901]; NRAS (IntAct/BioGRID) [PMID 30194290]; NTRK1 (BioGRID) [PMID 25921289]; NUAK1 (BioGRID) [PMID 24785407]; NUDC (BioGRID/HPRD) [PMID 12852857]; NUP155 (BioGRID) [PMID 34079125]; OCLN (BioGRID) [PMID 34079125]; ODF2 (IntAct/BioGRID) [PMID 26638075, 33961781]; OFD1 (IntAct/BioGRID) [PMID 21988832, 26638075]; OIP5 (BioGRID) [PMID 25659891]; ORC3 (IntAct/BioGRID) [PMID 26496610]; OSBPL6 (IntAct/BioGRID) [PMID 19596235, 25659891, 32707033]; PAK1 (IntAct) [PMID 20869364]; PAK3 (IntAct) [PMID 20869364]; PAK5 (IntAct/BioGRID) [PMID 28514442, 33961781]; PARD3 (BioGRID) [PMID 34079125]; PARP10 (BioGRID) [PMID 32060423]; PASK (BioGRID) [PMID 25659891]; PCM1 (IntAct/BioGRID) [PMID 23345402, 26638075, 34079125]; PDE4D (BioGRID) [PMID 25659891]; PEX3 (BioGRID) [PMID 34079125]; PHC2 (IntAct/BioGRID) [PMID 21988832]; PHLPP1 (BioGRID) [PMID 33397691]; PIN1 (BIND/BioGRID/HPRD) [PMID 9499405, 10037602, 16118204, 18062707]; PITPNA (IntAct/BioGRID) [PMID 26496610].
PLK1 interacts with PITPNM1 (BIND/BioGRID/HPRD) [PMID 15125835]; PKHD1 (BioGRID) [PMID 34079125]; PKMYT1 (IntAct/BioGRID/HPRD) [PMID 12738781, 23397142]; PLEKHA4 (BioGRID) [PMID 31091453]; PLK2 (IntAct/DIP) [PMID 19706541]; PLK3 (BioGRID) [PMID 12548019]; PLK4 (BioGRID) [PMID 24613305]; PON1 (BioGRID) [PMID 27238966]; PPID (IntAct/BioGRID) [PMID 21900206]; PPIL2 (BioGRID) [PMID 36092721]; PPP1CC (BioGRID) [PMID 18477460]; PPP1R12A (BioGRID) [PMID 18477460, 31416392]; PPP6C (IntAct/BioGRID) [PMID 25659891, 32707033, 33961781]; PPP6R1 (IntAct/BioGRID) [PMID 25659891, 32707033]; PPP6R2 (IntAct/BioGRID) [PMID 19596235, 24255178, 25659891, 26186194, 26291670, 28514442 and 2 more]; PPP6R3 (IntAct/BioGRID) [PMID 25659891, 32707033]; PRC1 (IntAct/DIP/BioGRID/HPRD) [PMID 17351640, 19468300, 31586073]; PRKAR1A (IntAct/BioGRID) [PMID 25659891, 31980649, 32707033]; PRKDC (IntAct/BioGRID) [PMID 26291670, 32707033]; PRKN (BioGRID) [PMID 26387737, 35509820]; PRRC1 (IntAct/BioGRID) [PMID 25659891, 28514442, 33961781]; PSEN1 (IntAct) [PMID 32814053]; PSMA1 (BioGRID/HPRD) [PMID 11205743]; PSMA2 (BioGRID) [PMID 11205743]; PSMA3 (BioGRID/HPRD) [PMID 11205743].
PLK1 interacts with PSMA4 (BioGRID) [PMID 11205743]; PSMA5 (BioGRID/HPRD) [PMID 11205743, 34831298]; PSMA6 (BioGRID/HPRD) [PMID 11205743]; PSMA7 (BioGRID/HPRD) [PMID 11205743]; PSMB1 (BioGRID/HPRD) [PMID 11205743]; PSMB2 (HPRD) [PMID 11205743]; PSMB3 (BioGRID/HPRD) [PMID 11205743]; PSMB4 (HPRD) [PMID 11205743]; PSMB5 (BioGRID/HPRD) [PMID 11205743]; PSMB6 (BioGRID/HPRD) [PMID 11205743]; PSMB7 (BioGRID/HPRD) [PMID 11205743]; PSME3 (BioGRID) [PMID 36736316]; PSRC1 (BioGRID) [PMID 21473853]; PTEN (DIP/BioGRID) [PMID 25047839, 27240320]; PTHLH (IntAct/BioGRID) [PMID 19596235]; PTK2 (BioGRID) [PMID 34718347]; PTPN1 (BioGRID) [PMID 23348582]; PTPN14 (BioGRID) [PMID 22948661, 27432908]; PTPRD (IntAct/BioGRID) [PMID 22305495]; RAB1A (BioGRID) [PMID 15678101]; RAB35 (BioGRID) [PMID 34079125]; RABAC1 (BioGRID) [PMID 21988832]; RACGAP1 (IntAct/DIP/BioGRID) [PMID 19468300, 19468302, 25486482]; RACK1 (IntAct/BioGRID) [PMID 32707033]; RAD23B (IntAct) [PMID 21887822].
PLK1 interacts with RAD51 (BioGRID) [PMID 22325354, 24835992]; RAE1 (BioGRID) [PMID 29293652]; RAI14 (IntAct/BioGRID) [PMID 25659891, 26186194, 28514442, 32707033, 33961781]; RANBP2 (IntAct/BioGRID) [PMID 26291670, 32707033]; RANGAP1 (IntAct/BioGRID) [PMID 32707033]; RAP1GAP (BioGRID) [PMID 25329897]; RASGRF1 (IntAct) [PMID 16753148]; RB1CC1 (IntAct) [PMID 20562859]; RBBP8 (IntAct/BioGRID) [PMID 26496610]; RBM25 (BioGRID) [PMID 35271311]; RECQL4 (BioGRID) [PMID 29229926]; RECQL5 (IntAct/BioGRID/HPRD) [PMID 16169070]; RELA (BioGRID) [PMID 21610149]; RELCH (BioGRID) [PMID 25659891]; REST (BioGRID) [PMID 25453754]; RET (BioGRID) [PMID 23345402, 26638075, 34079125]; RFX3 (IntAct/BioGRID) [PMID 27173435]; RGCC (BioGRID) [PMID 17146433]; RGPD4 (IntAct/BioGRID) [PMID 19596235]; RGS20 (IntAct/BioGRID) [PMID 28514442, 33961781]; RHOB (BioGRID) [PMID 34079125]; RICTOR (BioGRID) [PMID 25714006]; RNF126 (IntAct/BioGRID) [PMID 21900206]; RNF2 (BioGRID) [PMID 29565459]; RPL3 (BioGRID) [PMID 25659891].
PLK1 interacts with RPP25L (IntAct/BioGRID) [PMID 26496610]; RPTOR (BioGRID) [PMID 34718347]; RRM2 (BioGRID) [PMID 25659891, 26344197]; RRM2B (BioGRID) [PMID 25659891]; RSF1 (BioGRID) [PMID 26259146]; RXRA (IntAct/BioGRID) [PMID 21900206]; SACS (IntAct/BioGRID) [PMID 26496610]; SATB2 (IntAct/BioGRID) [PMID 24981860, 28514442, 33961781]; SCML1 (IntAct/BioGRID) [PMID 25659891, 32707033]; SEPTIN9 (BioGRID) [PMID 23990466]; SF3B3 (IntAct/BioGRID) [PMID 27173435]; SFN (IntAct) [PMID 36931259]; SGO1 (BioGRID) [PMID 18331714]; SIMC1 (IntAct/BioGRID) [PMID 21900206]; SKA3 (BioGRID) [PMID 33106477]; SLC25A46 (BioGRID) [PMID 32877691]; SLX1A (IntAct/BioGRID) [PMID 19596235, 32707033]; SLX1B (IntAct/BioGRID) [PMID 19596235, 32707033]; SLX4 (IntAct/BioGRID) [PMID 19596235, 22902628, 25659891, 25852190, 31495888, 32707033 and 1 more]; SLX4IP (IntAct/BioGRID) [PMID 19596235, 32707033]; SMC1A (IntAct/BioGRID) [PMID 26344197, 27173435]; SMC3 (BioGRID) [PMID 26344197]; SNCA (BioGRID) [PMID 19889641]; SNCB (BioGRID) [PMID 19889641]; SNW1 (IntAct/BioGRID) [PMID 20467437].
PLK1 interacts with SNX27 (BioGRID) [PMID 34315543]; SPAG5 (IntAct/BioGRID) [PMID 25659891, 26291670, 27173435]; SPAG9 (IntAct/BioGRID) [PMID 19596235, 25659891, 26291670, 27173435, 28514442, 32707033 and 1 more]; SPATA18 (BioGRID) [PMID 25659891]; SPOUT1 (IntAct/BioGRID) [PMID 21900206]; SREBF1 (BioGRID) [PMID 27579997]; SRI (BioGRID) [PMID 24427308]; SRPX (IntAct/BioGRID) [PMID 19596235]; SSX2IP (IntAct) [PMID 24397932]; STAG2 (BioGRID) [PMID 15737063]; STAT3 (BioGRID) [PMID 34718347]; STIM1 (BioGRID) [PMID 34079125]; STK26 (BioGRID) [PMID 25659891]; STK3 (IntAct/BioGRID) [PMID 20562859, 24255178, 27566175]; STK39 (BioGRID) [PMID 33500714]; STUB1 (BioGRID) [PMID 27390342]; STXBP4 (IntAct/BioGRID) [PMID 25659891, 28514442, 33961781]; SUGT1 (BioGRID) [PMID 22869522]; SUMO1 (IntAct/BioGRID) [PMID 32707033]; SYNE3 (BioGRID) [PMID 34079125]; TANK (IntAct/BioGRID) [PMID 20484576, 21988832, 33961781]; TARBP2 (BioGRID) [PMID 25659891]; TBC1D9 (BioGRID) [PMID 25659891]; TBK1 (IntAct/BioGRID) [PMID 25659891, 28514442, 33961781]; TBX5 (BioGRID) [PMID 35182466].
PLK1 interacts with TCF25 (BioGRID) [PMID 25659891]; TEPSIN (BioGRID) [PMID 33961781]; TERF1 (BioGRID) [PMID 18625707]; TGIF1 (IntAct) [PMID 32814053]; TIMELESS (BioGRID) [PMID 21573113]; TIPARP (BioGRID) [PMID 35439318]; TLK2 (IntAct) [PMID 33323470]; TMF1 (IntAct/BioGRID) [PMID 19596235, 25659891, 28514442, 32707033, 33961781]; TNFSF11 (IntAct/BioGRID) [PMID 21900206]; TNS2 (BioGRID) [PMID 28675297]; TOP2A (BioGRID) [PMID 18695677, 20624918]; TOP3A (IntAct) [PMID 20360068]; TOPBP1 (IntAct/BioGRID) [PMID 26186194, 26811421, 28514442, 33961781]; TOPORS (BioGRID) [PMID 19473992, 19821153, 22972498]; TP53 (IntAct/BioGRID/HPRD) [PMID 15024021, 16753148, 19833129, 22653443]; TP53BP1 (IntAct/DIP/BioGRID) [PMID 20126263, 25607646, 25659891, 26291670, 32707033]; TP53BP2 (IntAct/BioGRID) [PMID 21900206]; TP53I3 (BioGRID) [PMID 22939629]; TP73 (BioGRID) [PMID 18174154]; TPT1 (HPRD) [PMID 12167714]; TRAK1 (BioGRID) [PMID 33961781]; TRAK2 (IntAct/BioGRID) [PMID 26186194, 28514442, 33961781]; TRIM25 (BioGRID) [PMID 29117863]; TRIM28 (BioGRID) [PMID 29955894]; TRIM33 (BioGRID) [PMID 35906200].
PLK1 interacts with TRIM36 (BioGRID) [PMID 34079125]; TRIM47 (BioGRID) [PMID 24981860]; TRIM8 (BioGRID) [PMID 31904480]; TRIOBP (BioGRID) [PMID 22820163]; TRRAP (BioGRID) [PMID 35906200]; TSC1 (BioGRID/HPRD) [PMID 16339216]; TSC2 (BioGRID/HPRD) [PMID 16339216]; TUBA1A (BioGRID) [PMID 10191277]; TUBA4A (HPRD) [PMID 10191277]; TUBB (HPRD) [PMID 10191277]; TUBB3 (BioGRID) [PMID 10191277]; TUBG1 (BioGRID/HPRD) [PMID 10191277]; TUFM (BioGRID) [PMID 26291670]; TUT7 (IntAct/BioGRID) [PMID 26496610]; UBE2I (BioGRID) [PMID 29166606]; UBE2O (BioGRID) [PMID 36273042]; UBQLN2 (BioGRID) [PMID 33277362]; UBR5 (IntAct/BioGRID) [PMID 25659891, 32707033]; ULK2 (IntAct) [PMID 20562859]; UPF1 (BioGRID) [PMID 31730000]; USP11 (BioGRID) [PMID 29293652]; USP13 (BioGRID) [PMID 25659891]; USP15 (IntAct/BioGRID) [PMID 27173435]; USP16 (BioGRID) [PMID 26323689]; USP20 (IntAct/BioGRID) [PMID 19615732].
PLK1 interacts with USP37 (BioGRID) [PMID 23027877]; USP7 (BioGRID) [PMID 31730000]; VAMP4 (IntAct/BioGRID) [PMID 26496610]; VCP (BioGRID) [PMID 23383273, 32728610]; VIM (BioGRID) [PMID 16260496, 34079125]; VPS13B (BIND) [PMID 15766665]; VRK2 (BioGRID) [PMID 34140642]; VRK3 (IntAct/BioGRID) [PMID 21900206]; WAC (BioGRID) [PMID 30021153]; WAPL (BioGRID) [PMID 25659891]; WDCP (IntAct/BioGRID) [PMID 19596235, 25659891, 32707033]; WEE1 (BIND/IntAct/BioGRID/HPRD) [PMID 15070733, 18469858, 25659891, 32707033]; YWHAE (IntAct) [PMID 36931259]; YWHAG (IntAct/BioGRID) [PMID 36931259]; YWHAH (IntAct/BioGRID) [PMID 36931259]; ZBTB1 (BioGRID) [PMID 25659891]; ZC3H7A (BioGRID) [PMID 30995489]; ZC3HC1 (IntAct/BioGRID) [PMID 25659891, 28514442, 32707033, 33961781]; ZNF197 (HPRD) [PMID 11205743]; ZNF71 (IntAct/BioGRID) [PMID 21900206]; ZRANB1 (BioGRID) [PMID 35944360]; ZSWIM8 (BioGRID) [PMID 25659891].
PLK1 is in a complex with DYNLL1 (CORUM) [PMID 21402792]; KNSTRN (CORUM) [PMID 21402792]; SGO2 (CORUM) [PMID 21402792]; SPAG5 (CORUM) [PMID 21402792].